Gene set: MP_ABNORMAL_FEMALE_GERM_CELL_PHYSIOLOGY
Species: Mus musculus
Database: MSigDB 2026.2.Mm, Mammalian Phenotype Ontology
Description: any functional anomaly female germ cells whether they are undifferentiated or fully differentiated
Exact source: MP:0020364

Members (7):
- Ankrd31 (ankyrin repeat domain 31)
- Figla (folliculogenesis specific basic helix-loop-helix)
- Kpna7 (karyopherin subunit alpha 7)
- Morc2b (microrchidia 2B)
- Spo11 (SPO11 initiator of meiotic double stranded breaks)
- Tet1 (tet methylcytosine dioxygenase 1)
- Zc3hc1 (zinc finger, C3HC type 1)
